GO term: mitotic spindle astral microtubule
Species: Schizosaccharomyces pombe
Database: Gene Ontology annotations
Description: Any of the mitotic spindle microtubules that radiate in all directions from the spindle poles and are thought to contribute to the forces that separate the poles and position them in relation to the rest of the cell.
Identifier: GO:0061673
Parent terms: is a astral microtubule; part of mitotic spindle
Child terms with annotated genes: mitotic spindle astral microtubule end (1)
Aspect: cellular component
Evidence codes: IBA biological aspect of ancestor; IDA direct assay; IEA electronic annotation

Genes annotated directly (3):
- klp5 (kinesin-8 family plus-end directed microtubule motor Klp5): is active in, IDA (existence overlaps mitotic M phase) PMID:11739790; IBA
- klp6 (kinesin-8 family plus-end directed microtubule motor Klp6): is active in, IDA (existence overlaps mitotic M phase) PMID:11739790; IBA | located in, IEA
- mal3 (microtubule-binding protein Mal3): is active in, IDA (existence overlaps mitotic anaphase) PMID:18256284; IDA (existence overlaps mitotic metaphase) PMID:18256284

Further genes annotated to more specific terms (1):
tip1
